Organism: Xenopus laevis
Source: Gene Ontology annotations
Aspect: biological process
Evidence codes: IEA electronic annotation; IMP mutant phenotype

Genes annotated directly (4):
- ctnnb1.L (catenin beta 1 L homeolog): acts upstream of or within, IMP PMID:19492414
- srf.L (serum response factor L homeolog): acts upstream of or within, IEA
- srf.S (serum response factor S homeolog): acts upstream of or within, IEA
- gpr4l.L (G protein-coupled receptor 4 like gene 1 L homeolog): acts upstream of or within, IMP PMID:15930112

Further genes annotated to more specific terms (55):
- adra2c.L (adrenoceptor alpha 2C L homeolog)
- angpt1.L (angiopoietin 1 L homeolog)
- angpt1.S (angiopoietin 1 S homeolog)
- angpt2.L (angiopoietin 2 L homeolog)
- angpt2.S (angiopoietin 2 S homeolog)
- angptl1.L (angiopoietin like 1 L homeolog)
- angptl1.S (angiopoietin like 1 S homeolog)
- angptl2.L (angiopoietin like 2 L homeolog)
- angptl2.S (angiopoietin like 2 S homeolog)
- angptl4.S (angiopoietin like 4 S homeolog)
- angptl5.L (angiopoietin like 5 L homeolog)
- angptl6.L (angiopoietin like 6 L homeolog)
- angptl6.S (angiopoietin like 6 S homeolog)
- angptl7.L (angiopoietin like 7 L homeolog)
- angptl7.S (angiopoietin like 7 S homeolog)
- f10.L (coagulation factor 10 L homeolog)
- f2.L (coagulation factor II, thrombin L homeolog)
- f2.S (coagulation factor II, thrombin S homeolog)
- f2r.L (coagulation factor 2 (thrombin) receptor L homeolog)
- f2r.S (coagulation factor 2 (thrombin) receptor S homeolog)
- f2rl1.L (F2R like trypsin receptor 1 L homeolog)
- f2rl1.S (coagulation factor 2 (thrombin) receptor-like 1 S homeolog)
- f2rl2.L (coagulation factor II (thrombin) receptor-like 2 L homeolog)
- f2rl2.S (coagulation factor II (thrombin) receptor-like 2 S homeolog)
- f2rl3.L (F2R like thrombin or trypsin receptor 3 L homeolog)
- f3.L (coagulation factor III (thromboplastin, tissue factor) L homeolog)
- f3.S (coagulation factor III (thromboplastin, tissue factor) S homeolog)
- f7.S (coagulation factor 7 (serum prothrombin conversion accelerator) S homeolog)
- f9.L (coagulation factor 9 L homeolog)
- f9.S (coagulation factor 9 S homeolog)
- fga.L (fibrinogen alpha chain L homeolog)
- fga.S (fibrinogen alpha chain S homeolog)
- fgb.L (fibrinogen beta chain L homeolog)
- fgb.S (fibrinogen beta chain S homeolog)
- fgg.L (fibrinogen gamma chain L homeolog)
- fgg.S (fibrinogen gamma chain S homeolog)
- fgl1a.L (fibrinogen like 1A L homeolog)
- fgl1b.L (fibrinogen like 1B L homeolog)
- habp2.L (hyaluronan binding protein 2 L homeolog)
- il10rb.L (interleukin 10 receptor subunit beta L homeolog)
- p2ry1.L (purinergic receptor P2Y, G-protein coupled, 1 L homeolog)
- p2ry1.S (purinergic receptor P2Y, G-protein coupled, 1 S homeolog)
- p2ry12.L (purinergic receptor P2Y, G-protein coupled, 12 L homeolog)
- p2ry12.S (purinergic receptor P2Y, G-protein coupled, 12 S homeolog)
- proc.S (protein C, inactivator of coagulation factors Va and VIIIa S homeolog)
- proz.L (protein Z, vitamin K-dependent plasma glycoprotein L homeolog)
- rhoa.2.S (ras homolog gene family, member A, gene 2 S homeolog)
- rhoa.L (ras homolog family member A L homeolog)
- rhoc.L (ras homolog family member C L homeolog)
- serpind1.L (serpin peptidase inhibitor, clade D (heparin cofactor), member 1 L homeolog)
- serpind1.S (serpin peptidase inhibitor, clade D (heparin cofactor), member 1 S homeolog)
- syt7.L (synaptotagmin 7 L homeolog)
- tfpi2.L (tissue factor pathway inhibitor 2 L homeolog)
- tfpi2.S (tissue factor pathway inhibitor 2 S homeolog)
- trim72.L (tripartite motif containing 72, E3 ubiquitin protein ligase L homeolog)

GO term: wound healing
The series of events that restore integrity to a damaged tissue, following an injury.
Identifier: GO:0042060
Parent terms: is a response to wounding
Child terms with annotated genes: plasma membrane repair (2); blood coagulation (50); epiboly involved in wound healing (3)
